Curated Gene Ontology annotations of one organism
Evidence codes: EXP inferred from experiment; IDA direct assay; ISS sequence or structural similarity

venom-mediated edema (biological process, GO:0044398)
- P86805 (Basic phospholipase A2 9): involved in, IDA PMID:19747981

venom-mediated inhibition of voltage-gated potassium channel activity (biological process, GO:0044562)
- P86194 (Crotamine-IV-3): involved in, ISS in interaction with taxon 40674 PMID:22498659
- P86193 (Crotamine-IV-2): involved in, ISS in interaction with taxon 40674 PMID:22498659

venom-mediated muscle damage in another organism (biological process, GO:0044521)
- P86194: involved in, IDA PMID:17828447
- P86193: involved in, IDA PMID:17828447

venom-mediated myocyte killing in another organism (biological process, GO:0044522)
- P86805: involved in, IDA PMID:19747981
- P86194: involved in, IDA PMID:17828447
- P86806 (Basic phospholipase A2 10): involved in, IDA PMID:19747981
- P86193: involved in, IDA PMID:17828447

venom-mediated suppression of blood coagulation (biological process, GO:0044470)
- P86805: involved in, IDA PMID:19747981
- P86806: involved in, IDA PMID:19747981

extracellular region (cellular component, GO:0005576)
- K9N7B7 (L-amino acid oxidase Cdc18): located in, EXP PMID:19863078
- P86805: located in, IDA PMID:19747981
- P86194: located in, IDA PMID:17828447
- P86806: located in, IDA PMID:19747981
- P86193: located in, IDA PMID:17828447

A2-type glycerophospholipase activity (molecular function, GO:0004623)
- P86805: enables, IDA PMID:19747981
- P86806: enables, IDA PMID:19747981

L-amino-acid oxidase activity (molecular function, GO:0001716)
- K9N7B7: enables, EXP PMID:23287728

toxin activity (molecular function, GO:0090729)
- P86805: enables, IDA PMID:19747981
- P86194: enables, IDA PMID:17828447
- P86806: enables, IDA PMID:19747981
- P86193: enables, IDA PMID:17828447

Organism: Crotalus durissus cumanensis
